histone H3K14ub reader activity
Gallus gallus, Gene Ontology annotations

A histone reader that recognizes a histone H3 ubiquitinated at lysine 14.

Identifier: GO:0140258
Synonyms: H3-K14ub reader activity
Parent terms: is a histone H3 reader activity
Aspect: molecular function
Evidence codes: IEA electronic annotation; ISS sequence or structural similarity

Genes annotated directly (2):
- DNMT1 (DNA methyltransferase 1): enables, IEA; ISS
- SUV39H2 (suppressor of variegation 3-9 homolog 2): enables, ISS; IEA
